poorly differentiated retinal ganglion cell
Xenopus laevis, Xenbase phenotype annotations

Abnormal(ly) poorly differentiated of retinal ganglion cell (Temporary definition).

Identifier: XPO:0115671

Genes whose perturbation gives this phenotype (2):
- mycn.S (MYCN proto-oncogene, bHLH transcription factor S homeolog): morpholino injection PMID:21465669
- mycn.L (MYCN proto-oncogene, bHLH transcription factor L homeolog): morpholino injection PMID:21465669
